negative regulation of interleukin-10 production (GO:0032693)
Rattus norvegicus, miEAA, GO Annotations indirect mature

microRNAs (1):
rno-miR-210-5p
